# histone acetyltransferase complex

Organism: Homo sapiens
Source: Harmonizome dataset GO Cellular Component Annotations 2023
Set type: cellular component
Association: gene-cellular component associations from curated gene annotations
Measurement: association by literature curation

A protein complex that possesses histone acetyltransferase activity. (Gene Ontology, GO_0000123)

Genes (28):
ATF2, BRPF1, BRPF3, CREBBP, EP300, HCFC1, ING4, ING5, JADE1, JADE2, JADE3, KANSL1, KANSL2, KANSL3, KAT2A, KAT2B, KAT7, KAT8, MCRS1, MEAF6, OGT, PHF20, SGF29, SUPT20H, TADA2A,
TADA2B, TAF5L, WDR5

Link: http://amigo.geneontology.org/amigo/term/GO:0000123
